Compound: NU7026
Species: Homo sapiens
Database: DSigDB
Evidence: Therapeutic Target Database

Inhibitor (5):
- PIK3CG (phosphatidylinositol-4,5-bisphosphate 3-kinase catalytic subunit gamma)
- PIK3CD (phosphatidylinositol-4,5-bisphosphate 3-kinase catalytic subunit delta)
- PRKDC (protein kinase, DNA-activated, catalytic subunit)
- PIK3CB (phosphatidylinositol-4,5-bisphosphate 3-kinase catalytic subunit beta)
- MTOR (mechanistic target of rapamycin kinase)
